# 3',5'-cyclic-nucleotide phosphodiesterase activity

Organism: Canis lupus familiaris
Source: Gene Ontology annotations
Aspect: molecular function
Evidence codes: IEA electronic annotation

Catalysis of the reaction: a nucleoside 3',5'-cyclic phosphate + H2O = a nucleoside 5'-phosphate.

Genes annotated directly: enables, IEA (25):
PDE3A, PDE6A, PDE1B, PDE8A, PDE4D, PDE10A, PDE8B, PDE7B, PDE4A, PDE1C, PDE2A, PDE6G, PDE5A, PDE4B, PDE7A, A0A8I3PLB1, PDE1A, PDE6B, PDE4C, PDE11A, PDE6C, PDE3B, PDE6H, PDE9A, A0A8I3PT58

Identifier: GO:0004114
Synonyms: 3',5' cyclic-nucleotide phosphodiesterase activity
Parent terms: is a cyclic-nucleotide phosphodiesterase activity
Child terms with annotated genes: 3',5'-cyclic-AMP phosphodiesterase activity (22); 3',5'-cGMP-stimulated cyclic-nucleotide phosphodiesterase activity (3); 3',5'-cGMP-inhibited cyclic-nucleotide phosphodiesterase activity (1); 3',5'-cyclic-GMP phosphodiesterase activity (23)
